Hematopoietic Stem Cell Differentiation(Homo sapiens)
Homo sapiens, Harmonizome dataset WikiPathways Pathways 2014

Link: http://www.wikipathways.org/instance/WP2849_r84764
Set type: pathway

Genes (55):
- ABO (ABO, alpha 1-3-N-acetylgalactosaminyltransferase and alpha 1-3-galactosyltransferase)
- ACVR1B (activin A receptor type 1B)
- CBFA2T3 (CBFA2/RUNX1 partner transcriptional co-repressor 3)
- CSF1 (colony stimulating factor 1)
- CSF2 (colony stimulating factor 2)
- CSF3 (colony stimulating factor 3)
- CXCR4 (C-X-C motif chemokine receptor 4)
- EPO (erythropoietin)
- FLI1 (Fli-1 proto-oncogene, ETS transcription factor)
- FOS (Fos proto-oncogene, AP-1 transcription factor subunit)
- GATA1 (GATA binding protein 1)
- GATA2 (GATA binding protein 2)
- GP9 (glycoprotein IX platelet)
- GYPA (glycophorin A (MNS blood group))
- IKZF1 (IKAROS family zinc finger 1)
- IL1A (interleukin 1 alpha)
- IL1B (interleukin 1 beta)
- IL3 (interleukin 3)
- IL5 (interleukin 5)
- IL6 (interleukin 6)
- ITGA2B (integrin subunit alpha 2b)
- ITGB3 (integrin subunit beta 3)
- KCNH2 (potassium voltage-gated channel subfamily H member 2)
- KITLG (KIT ligand)
- KLF1 (KLF transcription factor 1)
- LMO2 (LIM domain only 2)
- LOC100506403 (uncharacterized LOC100506403)
- LYL1 (LYL1 basic helix-loop-helix family member)
- MIR10A (microRNA 10a)
- MIR128-1 (microRNA 128-1)
- MIR130A (microRNA 130a)
- MIR150 (microRNA 150)
- MIR155 (microRNA 155)
- MIR16-1 (microRNA 16-1)
- MIR17 (microRNA 17)
- MIR181A1 (microRNA 181a-1)
- MIR221 (microRNA 221)
- MIR223 (microRNA 223)
- MIR24-1 (microRNA 24-1)
- MIR3074 (microRNA 3074)
- MIR451A (microRNA 451a)
- MIR451B (microRNA 451b)
- MXI1 (MAX interactor 1, dimerization protein)
- MYB (MYB proto-oncogene, transcription factor)
- NCKAP1L (NCK associated protein 1 like)
- NFATC2 (nuclear factor of activated T cells 2)
- NFE2 (nuclear factor, erythroid 2)
- NOTCH1 (notch receptor 1)
- RIOK3 (RIO kinase 3)
- RUNX1 (RUNX family transcription factor 1)
- SPI1 (Spi-1 proto-oncogene)
- STAT5A (signal transducer and activator of transcription 5A)
- TPO (thyroid peroxidase)
- TRIM29 (tripartite motif containing 29)
- VAV1 (vav guanine nucleotide exchange factor 1)
